regulation of mating-type specific transcription, DNA-templated
Candida albicans SC5314, Gene Ontology annotations

Any mating-type specific process that modulates the frequency, rate or extent of cellular DNA-templated transcription.

Identifier: GO:0007532
Synonyms: mating-type specific transcriptional control; regulation of mating-type specific transcription, DNA-dependent
Parent terms: is a regulation of DNA-templated transcription; is a mating type determination
Child terms with annotated genes: positive regulation of mating-type specific transcription, DNA-templated (2)
Aspect: biological process
Evidence codes: TAS traceable author statement

Genes annotated directly (1):
- MTLA2 (Mtla2p): acts upstream of or within, TAS PMID:14745027

Further genes annotated to more specific terms (1):
MTLALPHA1
